Organism: Homo sapiens
Source: Harmonizome dataset DepMap CRISPR Gene Dependency
Set type: cell line
Association: gene-cell line associations by sensitivity of cell line to gene knockdown
Measurement: relative cell proliferation

Genes (1234):
ARMCX5, LRTM2, PKNOX2, ZNF74, ISX, GRM5, PLCZ1, CYBC1, ITGB3BP, GARIN1B, RAB4B, APBB1IP, CACNA1C, PARP11, TULP3, P2RX6, ASPDH, TXNRD2, BLOC1S2, ZNF426, OBSCN, RTL10, KLHL22, SLC7A4, HLA-DQA2,
NMI, IFFO1, TANGO2, NRIP2, IL1RAPL2, GSC2, CLIP4, TXLNB, MARK3, AKAP8, DEK, MAPK11, ARFGAP3, PPIP5K2, GLG1, SLCO1C1, BLOC1S1, NCAM2, PATL1, ATP10D, PIGK, AIFM3, IVNS1ABP, FZD3, COL19A1,
LGALS8, PKNOX1, COLGALT2, MMP1, LRRC40, OLAH, PRODH, TSSK2, MS4A14, ADAM23, BMX, JAML, HASPIN, PROSER1, RPS6KA3, OMA1, MTNR1A, ITGB3, ZNF615, PDS5B, CCDC116, RFTN2, APMAP, ERO1A, TUT7,
PLPP4, ZDHHC8, TTC3, CDH13, BBS4, AZI2, ZNF454, ARHGAP12, CPXM2, DNAJC3, SPP2, PPP2R1B, TBX1, COMT, GLT1D1, TSKU, NUDT3, PIGB, CTRL, EIF2A, UBE4A, ERC1, ASTE1, CACNA2D4, DGCR2,
DIXDC1, CLDN5, LITAF, CCR4, MTMR10, KATNAL1, TGFB2, SMO, GUCY2D, SERPIND1, SGO2, BORCS6, ZNF266, TUBB2B, GIMAP1, METTL22, USP14, ADGRV1, KLHL5, ZNF665, ZFP28, FN3K, TANC2, FLRT3, ARSK,
NRGN, ALAS2, KCNJ16, RAB17, CDCA2, RTN4R, ZNF135, C8orf48, DDX53, SHCBP1L, N4BP2, AMZ2, CXCL10, CD86, THAP7, TYW5, LIPN, DIS3L2, PPP2R5C, KNSTRN, CYLC1, CARD14, DGCR6L, DUOX1, ATP2C2,
LARGE1, PLA2G5, FNDC3B, AHDC1, TRMT2A, BBOF1, MESD, GID8, PIK3C2G, ADAM8, SPATA17, PTRH1, GRIK1, BABAM2, VXN, SPINK14, GAS6, PIKFYVE, RAD52, RALB, CNGA1, SELL, ZNF140, ENTREP1, PIGO,
CEP70, NR2F1, LINGO1, EFNA5, LAYN, ZNF766, MYO3B, GSTA4, TERB2, NRG4, PTCD2, TIAL1, RNF208, HLA-DMB, SRC, PGGHG, KCNH1, VPS50, ARHGEF15, BCL2L15, SLC66A1, ANO3, PDZD8, CPA5, ZSWIM3,
SPIN3, NCR1, EYA2, CTNS, LUZP4, ANKMY2, FHIP2A, ACAT1, ZNF501, ERGIC2, ADAP2, REC114, MAN2C1, ERO1B, PANK1, OPRPN, UGT2B17, SLFN12, ITPR2, SNTN, CSK, ZNF600, NPS, EXD3, COL5A1,
TAS2R1, IL5RA, BMP2K, ZNF605, DDR2, CYP2C9, MPI, FOXN2, ZNF7, SERPINA6, RANBP17, BIVM, PIAS3, MMD, IDH3B, SUGCT, SLC38A6, PGM5, OOEP, NELL2, HTR3E, RBM7, RAPGEF1, KCNJ13, SLC46A3,
PPP3CB, SAA4, LCNL1, ALDH6A1, PPP1R16B, KATNAL2, DCUN1D2, SKAP1, DERL1, KPLCE, GPRC6A, DPPA4, ZNF529, CYP1B1, CYP2A7, MGAT4D, SMARCC2, SUN1, PIGW, SDF2L1, KLHL40, PAPOLA, TRAM2, CTNND2, LZTR1,
CSRNP2, TAFA4, GRHPR, SUFU, ABCB1, CBX3, WFDC10B, FBXO31, DNAH14, SENP1, ZNF280D, ZNF808, PAX6, NUDCD1, YDJC, GPR32, ZNF44, TMT1B, KIR2DL1, CTHRC1, POGLUT2, KMO, TAPT1, COMMD2, DNAJC24,
NKX1-2, RBMS1, FOSB, KLB, BORCS7, MMEL1, TMEM187, IL27RA, TPRN, ADGRG7, ZNF616, APOF, ADGRE3, PIM1, WNT6, PHPT1, ZDHHC14, SEC11C, CLTCL1, DCBLD2, PPP2R5A, SLC22A10, BLCAP, MACF1, MLF2,
PRAME, LAD1, ATM, KIF26B, EFCAB13, PXYLP1, SPAM1, ZNF816, KIAA0753, PRKAG2, C22orf39, CD244, CYTH1, APLP2, NPY1R, CYP2B6, ANTKMT, CETN2, LAPTM5, ASF1A, TCAF1, PAX1, SLC35B4, IZUMO2, PDE6C,
HLA-C, FPR1, MAN2B1, G2E3, LRRC8A, IL2, TMEM8B, KLHDC4, METRNL, ZNF627, CEP162, ZFAND3, ANXA2, SMYD3, TPM2, ARL5B, SLC28A2, LIN9, C1QTNF12, ASGR1, IFT57, LRRC52, IFT56, SFMBT2, SERPINB9,
PXDC1, DAPK2, SACS, PDZD4, TOP3B, ZMYM1, MBIP, HBS1L, CIMIP6, IQCF5, ZNF772, ADAM29, KCNJ8, NCAN, C11orf65, NFE2L2, MOB3C, MGA, ABCA5, AGER, ABCA13, PLD2, HLA-DPB1, ALG6, ALG5,
KLHL12, IL7, ITPKA, FNDC7, DECR1, LAMC1, POMT1, KDM4A, GRM3, PRSS27, SLCO6A1, CARD9, SPANXN4, RNF144A, H1-8, R3HDM1, SERPINB4, TSPAN2, FAM8A1, TMC7, CPNE4, USP15, LCN8, H4C2, RFX1,
B3GAT1, GARIN6, NDRG1, ZNF211, KCNN2, FRK, EXOC3L4, BARX2, ZNF250, LMNB1, ABTB1, B2M, NEU1, ZNF679, RAB3GAP2, NUGGC, OXCT2, SMIM21, LGALSL, MTRES1, SLC2A3, KCTD9, EEA1, IAH1, DCLRE1C,
RLIG1, ZNF75A, TEAD4, SIM1, ATMIN, KMT5C, LARP1, PCED1A, RBIS, ASIC4, KCNC1, KRT1, CANX, DYNC1LI1, MAMLD1, ECI1, ANKZF1, FAM9B, BZW2, KCNK10, TMEM17, ZCCHC3, RBFOX1, TDG, PBX4,
OTX1, PKDREJ, SNRK, NHSL3, SGTA, PDHA2, FKBP4, ESYT2, TRPV6, AQP12B, PRKACG, SUB1, TSPAN12, ZFAND6, ASAH1, TMUB1, SCCPDH, METTL24, EVX2, KRTAP9-1, NKAPD1, PYCR1, MLYCD, PAK2, APPL1,
MMACHC, CD200R1L, KRTAP29-1, BAG4, TMEM63C, DEFB1, SIGMAR1, ACYP1, CLMP, LIN37, DIP2B, HMCN1, ANGPTL7, GMPR, RAMP2, ZFYVE27, PEG3, MPLKIP, PCBD2, ZNF432, TBK1, C4BPB, GBX1, TSSK6, SLA2,
TNS3, TGFBR3L, GMEB2, BRSK2, GALNT18, TEX55, PDK1, TRIM67, PLPPR4, COL11A1, COL4A4, SLC9C2, HIC2, MTRR, FBXO44, HES5, SEC14L2, CISH, ACTR5, CEP19, SEMA4G, SPATS2, LUM, ZNF609, ITK,
GFRA1, LIPJ, NUAK1, KLC1, THEMIS, SAFB, ZNF776, APOH, GABRG1, CIMIP5, ITFG2, LRRC17, ARHGAP8, SPHKAP, CD209, TTC8, SRSF5, GPCPD1, GNB3, RYR2, CALCRL, PHF23, VCAN, IL17RB, TRMT10A,
MAPK1, FOXR2, SLC33A1, PLK2, ZNF99, OOSP2, VPS39, ACOX2, NXPH1, TMEM184C, MPPE1, CCS, GPATCH2L, CCL25, MCPH1, LENEP, RUNDC1, PLEKHB2, GRXCR1, GABRA1, MCMDC2, DNAAF1, SCARF1, CASP1, RNF103,
RHNO1, NAT8, SYT9, HACE1, COPS7A, COL4A3, CNPY2, DOLPP1, SLC24A5, RBM45, MROH2B, KRT23, ANK2, MAP3K3, SLC49A4, ZSCAN20, EPHB6, ESCO2, MRGPRX4, GOLT1B, RBFOX3, OBSL1, ZNF347, ENPP6, SSR2,
KRT12, UBN1, DNAAF9, APBB1, RFX4, PIP4K2C, LASP1, PTGDR2, CBLN4, TMEM243, SMPD4, EMCN, PRKAR1A, MYT1L, NAGS, CPA2, TNFRSF1A, CTXN2, MOV10L1, NTPCR, SLC34A3, PAPOLG, PTPN1, ARHGEF17, CASKIN1,
YPEL1, CXCR2, ZNF230, TTC34, ATF5, PAGE4, SETDB2, CAPRIN1, ARID4B, COMMD10, ZPBP, SMIM3, NLRP7, PRR5L, KIF17, NEK1, DHX32, RNF141, PTK7, IHO1, MTMR6, LELP1, ECI2, PCMT1, ANKRD28,
SPATA20, NOXRED1, FLRT2, SOX30, CFAP69, ECT2L, NGFR, RBM18, MAGI2, KCNJ2, ERLIN1, BDKRB1, DDX17, FN1, PJVK, NGEF, ACTL10, SLC13A3, PFKFB2, CCDC150, PIGU, ZNF195, ZSCAN4, MAP7D1, CYP2J2,
EPS8L1, PCDHGC4, BIK, RPRD2, TRABD2A, STEEP1, SLC23A2, PER1, FAM216B, PHLDB2, DIS3L, PLPP3, CC2D2B, FOXM1, TBATA, TPO, NXNL1, NHERF2, RASSF5, CD101, TRIM5, CAPN13, RGS11, LYSET, ELAC1,
CUTA, ADTRP, PLXNB1, GAD2, FAM120A, MTMR9, ZNF639, PCDHB6, GJB7, PER3, TEX30, IFT25, HIBCH, GPRIN3, RNF214, C1S, TSPAN13, ZNF134, TASP1, DERA, SDR16C5, S100PBP, UNC45A, SEMG2, TDRD9,
CYP2A6, PCDHB8, STK31, CCDC69, MS4A1, ELAVL1, USP49, TIAM1, OTUB2, BTNL3, SWAP70, CD300A, PRRX1, HTR3A, PIGV, AHSA1, ENTPD8, TBC1D32, ATL1, FSIP2, GPHA2, LCN6, ARL9, RND3, TSPAN31,
ABCA6, HSPA12A, FAAH2, SOCS3, PPARA, ZNF608, ZNF480, DSG4, BEX4, CLEC12B, TRIP13, GAMT, POC1A, VIPR2, ZNF585A, OTOP3, KAT2B, ACP6, TNFRSF9, KIF2A, TLCD2, DVL2, RHOBTB3, ATXN1L, UTS2,
ZNF416, DCAF15, WDR72, THAP12, PPP2CB, ANGPTL8, HOXA7, EIF4ENIF1, STEAP2, ACAD8, WDR11, USP31, GYS2, CXCL16, HDGFL3, BLOC1S6, SHANK1, COX7A2L, CR2, FUT4, ZNF490, ST8SIA4, ERCC4, FAM186A, SIX1,
CDK5RAP3, INTS13, CITED4, CACNG6, AP1M1, TOR1B, PTGDS, PSG9, AFG1L, ZNF506, CHRNA3, DGCR6, ZNF415, EDC4, RER1, TDO2, MTX3, SNAP29, LAMA2, PCDHGA6, EPB41L1, XIRP2, TMEM200C, COMMD5, LRATD1,
PIBF1, IMPG2, AP4S1, PFDN4, COX19, TRA2A, BAG3, FILIP1L, CFAP44, ZNF345, BIRC7, SLC38A12, SYBU, INO80C, LDHD, KCNA4, MPRIP, GGTLC1, PDE9A, TMEM139, EIF2AK1, SNAP25, NAAA, DBX2, STPG3,
KIR3DL2, MRGPRG, DOCK6, TM4SF20, UAP1L1, SPCS1, PRCP, NBEA, MYL11, ST6GAL2, ZNF460, NLRP11, FREM2, CREBZF, ELMO2, LPCAT2, SLC25A2, PMEPA1, LHCGR, ZCWPW2, SORD, ZIM3, OSTF1, PTGS2, BMP15,
VPS29, ZNF256, B3GALT1, NSMF, ADK, SPG21, MEDAG, NEURL4, DGKI, WNT8B, TFPI, ARHGEF11, ZXDA, VAMP8, DPPA2, RPL3L, MAPKBP1, PUM1, DCAF4L1, AMER1, GFAP, FBXL22, RAB3C, MGST3, GDAP2,
CENPF, SPATA31F1, STK32A, ZFAND2B, ARID1A, RILP, ASB6, ZBTB5, NLRP2, ZBBX, ZNF438, CCND3, ARHGAP11A, HEMGN, ARPP21, FAM217A, DENND4A, GALNT3, PGM2L1, FXYD6, DPM1, KIF2C, PRSS23, ITGAX, CAPN11,
C11orf71, BLTP1, CSMD3, DTX4, ELF2, SCAF11, KCNJ15, NANOS2, TBC1D28, DOCK7, ZNF589, IGSF9B, ZC3HAV1L, VN1R4, GABRB3, EYS, RRAS2, EMILIN3, MAEA, ZNF845, MYNN, FMNL3, CASP10, NSD2, DCT,
CMSS1, KIAA1549, LIPF, ERAP2, PLAC1, KIR2DL3, USP29, LIN28B, PNPLA7, CCDC191, TMEM150B, MLPH, CD55, AIDA, GRB14, MIX23, UBN2, PCM1, MYF6, DEUP1, SERPINH1, UFC1, KCTD6, DNAAF8, FHIP1B,
CASQ2, HOXC10, ZNF473, UBOX5, NR4A1, POM121L2, PCLAF, ASCC3, SRRM2, ALDH9A1, DCANP1, DDIT4L, IL12B, RGS7, MSL1, SAPCD2, CYS1, ARL8B, RNF224, ZPBP2, ATG4C, TMEM176B, FBXO4, BORCS8, SOHLH1,
LIPM, ASS1, MAP7D3, FOXC2, ZSCAN23, TTPAL, NT5C1B, XBP1, MARK2, EIF4G3, KPNA6, RAG1, COL17A1, ATP8B4, ABCB6, TMEM170A, PIGP, DNTT, AKAP10, PSAP, FSCB, RRP36, ZNF485, ZNF700, PCMTD1,
MTR, PRSS37, ALG8, ACE, ZNF695, IL11RA, TMTC2, VCF1, FOXQ1, ZNF773, ESPN, AKR7A3, THAP9, CEP44, NXPE3, SPATA2L, PIF1, ARPC2, UBL7, HDLBP, FYCO1, KLK5, MPZL2, PPM1F, CCNY,
ATP5MK, S100A2, RGL2, CCL20, KXD1, SLC26A7, TREX2, CYP19A1, SSX2IP, RRAGC, UTP14A, SSX1, MANF, ZSWIM4, LPAR1, RNF10, INSYN2A, LY75, KRT32, LEMD2, PDZRN3, ZSWIM8, DCUN1D4, VEZT, DGAT1,
OSBPL8, TAS1R1, GRAMD1B, EDC3, BIRC3, TNPO1, NCLN, KBTBD12, PRAP1, DAG1, INPP5E, TC2N, TJP3, C1D, MS4A6A, PXN, IL11, CCDC136, TSPAN9, MRGPRX3, TSLIG3B, NME9, PIGM, FAM221B, ARHGEF7,
SPRN, STT3A, DPH1, CDC42BPB, LRRIQ3, ZYX, C8B, ZNF418, LBX1, BET1, NCOA5, NDST4, CAMKV, RNF133, H2BC17, CRISP1, WFDC8, DDX25, TEX13B, TDRP, PTGFRN, ANKRD54, PACRG, VPS33B, PRRC2C,
ARRB1, SYCE1L, SLAMF1, SS18L1, REG3A, KRTAP15-1, NOL4, KLHL20, STAG2, INHBE, RGS16, SORL1, NIPAL1, IRGQ, HOXB6, PPARGC1A, BTNL8, RAB23, MYO1D, AKAP14, TMEM102, AADAC, FBXL4, PRSS33, PIK3R4,
ADGRE1, ACBD4, SEC22A, STX16, NRDC, STPG1, EME1, CIRBP, ZNF324B, LAGE3, PNMA8B, CBLL1, GGNBP2, CTSH, POPDC3, RWDD2B, CHRNA7, SLC20A1, HSD17B12, DYNLT1, RTRAF, CHTF18, HSD11B1L, ZNF562, ARHGEF10,
PAPPA, NUAK2, TMEM167A, BST1, ZNF264, SMIM9, PTDSS1, CAGE1, FAM111A, ZNF436, ANKFN1, HHATL, TRIM21, NACA2, MAP3K9, NCOA2, TLR3, ECM2, BEND2, UBE2G1, MAN1C1, UFSP2, CEP15, MTMR2, ENPEP,
GALNT11, PTGFR, ACACA, CCDC148, SPATA9, GALR2, SMOC2, ERI2, UFL1

Set: NCIH1755
Lung Adenocarcinoma cell line (Cancer Dependency Map)
Link: https://depmap.org/portal/cell_line/ACH-000282
